# L-leucine binding

Organism: Arabidopsis thaliana
Source: Gene Ontology annotations
Aspect: molecular function
Evidence codes: IDA direct assay

Binding to L-leucine, 2-amino-4-methylpentanoic acid.

Genes annotated directly (1):
- JAR1 (Auxin-responsive GH3 family protein): enables, IDA PMID:28223489

Identifier: GO:0070728
Parent terms: is a amino acid binding; is a carboxylic acid binding; is a cation binding
